TIGD6 human tf ARCHS4 coexpression
Homo sapiens, Enrichr library ARCHS4 TFs Coexp

Set type: genes whose expression correlates most with the named gene across public RNA-seq samples
Resource: http://amp.pharm.mssm.edu/archs4

Genes (299):
AC003002.6 AC004951.5 AC004967.7 AC004980.7 AC074141.3 AC131263.1 AC141586.5 AC254952.1 ACOT1 ACP4 AF131216.1 ALKBH3 ANKRD18EP ANKRD20A1 AP000654.5 APTX AQP11 AQP7P1 ATP6AP2 ATXN10 BBIP1 BBS4 BCL11A BFSP1 BLOC1S2
BMS1P1 BMS1P12 BNIP1 BRD3 BRD7P5 BRIX1 BTNL2 C10orf95 C11orf71 C1GALT1C1L CACUL1 CADM1 CASR CCDC149 CCDC47 CCDC77 CCR8 CCZ1B CD200 CDH8 CENPM CEP170P1 CERS5 CFC1B CH17-13I23.3
CH17-140K24.5 CH17-64J14.6 CHGB CHP1 CMTM3 COL6A4P1 COQ5 CREB3L4 CRYBA2 CSNK1A1 CTB-50E14.5 CTC-559E9.6 CTD-2165H16.3 CTD-2224J9.8 CTD-2245F17.3 CTD-2301A4.3 CTD-2576F9.1 CTXN2 CUL2 DAGLB DCAKD DNAJC16 DOLK DUX4L28 EEF1GP7
EIF4A3 ELAC1 ELAPOR1 EMC2 EMC7 ENPP2 ENTPD3 EPCIP ERO1B ETFDH EXOSC4 EYA3 FBXL9P FBXO43 FBXO48 FFAR1 FICD FLAD1 FRG1HP GABARAPL2 GALP GANC GCK GEMIN2 GGNBP1
GLRA1 GPR119 GPR173 GSTA4 GUSBP2 GXYLT1P6 HADH HERC3 HIGD1AP14 HLCS HNRNPA3P7 HNRNPH2 HOXB1 HSD3B7 HSP90AB6P IFNGR2 IFT74 IGFL1P1 INS INTS6 KCNC4 KCNK16 KCNK4 KCTD21 KCTD4
KLHL20 KRABD2 KRT18P8 LETM1 LGMNP1 LINC00674 LMAN2 LPAR4 LRP1B LRRTM3 LYSMD1 MAGED1 MAPK7 MAST3 MCOLN3 MED31 MED9 METTL13 METTL8P1 MINDY4 MISFA MKRN2OS MLC1 MOXD1 MPI
MRPL37 MRPS10 MRPS14 MRPS18C MSTO1 MTMR14 MYO3A NAA20 NAA38 NDUFB7 NEUROD1 NFE2L3P1 NRDE2 NSF NUDT16 OAF OR6K1P OR7D2 OR7E28P OR7E47P ORMDL2 OSTN OTUD7B PAK1 PAM
PAQR7 PARP4P2 PCDHB10 PCDHB15 PCDHB16 PCDHB18P PCIF1 PCSK2 PDX1 PEBP1P2 PFN4 PGK1 PIGK PIGP POMK PPP1R36 PPP2R1A PRSS45P PSMD8 PSMG2 PSPHP1 RAB22A RABGGTA RASD1 RCOR3
RDH14 REEP1 RFK RNF222 RO60 RP1-144F13.4 RP11-101E5.7 RP11-108A14.2 RP11-111K18.1 RP11-1415C14.3 RP11-163E9.1 RP11-17M15.2 RP11-198M15.1 RP11-203M5.6 RP11-208G20.2 RP11-302M6.4 RP11-332L8.1 RP11-364B14.3 RP11-43F13.1 RP11-466F5.6 RP11-474G23.1 RP11-490D19.8 RP11-491H9.3 RP11-555K2.2 RP11-627K11.3
RP11-638I8.1 RP11-708H21.1 RP11-724O16.1 RP11-795F19.5 RP11-977G19.10 RP3-468K18.7 RP4-665N4.4 RP5-1059H15.1 RSL24D1P11 RSRC1 RTN1 SCG2 SCG5 SCGN SDF2 SEPTIN7P9 SGCE SIM2 SIRPAP1 SLC22A11 SLC30A8 SLC35F2 SMC5 SNAPC5 SNTG1
SPDYE5 ST6GALNAC5 SUMF2 TBC1D7 TBCC TBL2 TBX1 TDH TENM4 TET1P1 TMED4 TMEM116 TMEM225 TMEM248 TMPRSS2 TOX4 TPGS2 TPM3P9 TRGV9 TRHR TSG101 TTC39A TTC8 TVP23B TXNDC15
USH2A VN2R19P VOPP1 VPS25 VPS45 VWC2L WDR17 WDR20 WDR88 ZBTB41 ZCWPW2 ZNF184 ZNF284 ZNF287 ZNF320 ZNF350 ZNF432 ZNF511 ZNF540 ZNF550 ZNF565 ZNF611 ZNF649 ZNF761
